Organism: Homo sapiens
Source: Harmonizome dataset GO Biological Process Annotations 2015
Set type: biological process

Genes (187):
AAAS, AGTR2, AKAP6, ANGPT1, ANP32B, APC2, APOD, AXIN1, AXIN2, BAMBI, BARD1, BCL3, BMP4, BMP7, BMPR1A, C1QTNF3, CABP1, CAMK1, CAMK4, CCDC22, CCL19, CD27, CD36, CDH1, CDK1,
CDK5, CDKN1A, CHERP, CHP1, CHP2, CSF3, CYLD, DAB2, DAB2IP, DACT1, DACT3, DMAP1, DNAJC27, DYRK2, ECT2, EDA, EDAR, EGF, EGFR, EMD, ERBB4, FAF1, FAM89B, FBXW11, FLNA,
FZD1, FZD7, G3BP2, GAS6, GLI3, GNAQ, GREM1, GSK3B, HDAC3, HSP90AB1, HYAL2, IER3, IFI27, IGF1, IL10, IL12B, IL18, IL18R1, IL1B, IL23A, IL6, INPP4B, IPO5, IWS1, JAK2,
JUP, KANK1, KHDRBS1, KPNA1, LACRT, LEP, LITAF, MAPK14, MAPK7, MAVS, MBTPS1, MDFI, MDFIC, MDM2, MED1, MTOR, MX2, MXI1, NCBP2, NEDD4, NF1, NFKBIA, NFKBIE, NFKBIL1, NLRP12,
NLRP3, NODAL, NUDT4, NUP153, OGG1, PARK7, PARP1, PARP10, PBLD, PDE2A, PIK3R1, PIK3R2, PKD1, PKD2, PKIA, PKIG, PPM1A, PPM1B, PPP1R12A, PPP3CA, PPP3CB, PPP3R1, PRDX1, PRKACA, PSMD10,
PTGS2, PTPN11, PTPN14, RAB23, RANGAP1, RAPGEF3, RBCK1, RBM4, RBPMS, RHOA, RIGI, SEMA5A, SETD2, SFN, SFRP2, SFRP5, SHH, SIRT1, SLC9A1, SMAD3, SMAD4, SMO, SNAI2, SOX4, SP100,
SPHK1, SRI, STING1, SUFU, SUPT6H, TACC3, TBC1D10C, TCF7L2, TEK, TGFB1, TGFB3, TGFBR1, THOC5, THRA, TLR2, TLR3, TLR4, TLR7, TLR9, TNF, TNFRSF1A, TNFSF14, TONSL, TPR, TRIM28,
TRIP6, TXN, UACA, UBR5, UHMK1, WNT3A, WWTR1, XPO1, XPO4, ZC3H3, ZIC1, ZPR1

Gene set: regulation of nucleocytoplasmic transport
Any process that modulates the frequency, rate or extent of the directed movement of substances between the nucleus and the cytoplasm. (Gene Ontology, GO_0046822)
Link: http://amigo.geneontology.org/amigo/term/GO:0046822
